microRNA set: ALDH2
Species: Rattus norvegicus
Database: miEAA, NPInter mature

microRNAs (1):
rno-miR-378a-5p
